GO term: trigeminal motor nucleus development
Species: Rattus norvegicus
Database: Gene Ontology annotations
Description: The process whose specific outcome is the progression of the trigeminal motor nucleus over time, from its formation to the mature structure.
Identifier: GO:0021731
Parent terms: is a neural nucleus development; part of pons development
Aspect: biological process
Evidence codes: IEA electronic annotation; IEP expression pattern

Genes annotated directly (3):
- Grin2b (glutamate ionotropic receptor NMDA type subunit 2B): involved in, IEP PMID:16477151
- Grin3a (glutamate ionotropic receptor NMDA type subunit 3A): involved in, IEP PMID:16709403; IEA
- Grin3b (glutamate ionotropic receptor NMDA type subunit 3B): involved in, IEP PMID:16709403; IEA
